Organism: Homo sapiens
Source: Enrichr library Rare Diseases AutoRIF Gene Lists
Set type: genes associated with a disease
Resource: https://amp.pharm.mssm.edu/geneshot/

Genes (32):
APP, C6, CARS1, CBL, CIC, D2HGDH, EGFR, GCDH, GFAP, HGS, HGSNAT, HIF1A, IDH1, IDH2, INS, KRAS, L2HGDH, MAK, MICA, NKX2-1, OTC, PRKN, PTPN11, PTS, SLC25A1,
SLC25A4, SNAP29, SRI, TERT, TRIO, TUBA8, VIT

Set: 2-Hydroxyglutaric aciduria
